Organism: Homo sapiens
Source: Harmonizome
Protein domains predicted for gene products based on sequence similarity to known domain signatures

Multidrug resistance protein: SLC18A1
Domain of unknown function DUF622: DLG5
Ribosomal protein L26/L24P, eukaryotic/archaeal: RPL26, RPL26L1
Potassium channel, voltage-dependent, beta subunit, KCNE2: KCNE2
Tudor-like, plant: PHF20L1
FANCI solenoid 3 domain: FANCI
RNA polymerase III subunit RPC82-related, helix-turn-helix: POLR3C
Delta opioid receptor: OPRD1
Neuronal tyrosine-phosphorylated phosphoinositide-3-kinase adapter 1/2: NYAP1, NYAP2
WASH1, WAHD domain: WASHC1
Retinoblastoma-associated protein, C-terminal: RB1, RBL1
Beta-lactamase-related: LACTB
RNA polymerase, beta subunit, conserved site: POLR1B, POLR2B, POLR3B
Two pore domain potassium channel, TWIK-2: KCNK6
Triple functional domain protein: TRIO
Uncharacterised protein family UPF0390: C19orf53
Transcription initiation factor TFIID subunit 1, animal: TAF1, TAF1L
Growth arrest-specific protein 2: GAS2
PIH1 domain-containing protein 3: DNAAF6
Uncharacterised protein family FAM171: FAM171A1, FAM171A2, FAM171B
Breast cancer type 2 susceptibility protein, helical domain: BRCA2
EH domain-binding protein 1: EHBP1
Ribosomal protein L3: MRPL3, RPL3, RPL3L
SUN domain-containing protein 5: SUN5
Autophagy-related protein 3: ATG10, ATG3
Mediator complex, subunit Med8, fungi/metazoa: MED8
EF-hand, Ca insensitive: ACTN1, ACTN2, ACTN3, ACTN4, SPTA1, SPTAN1
Neuronal tyrosine-phosphorylated phosphoinositide-3-kinase adapter, C-terminal domain: NYAP1
Citrate lyase beta subunit-like: CLYBL
Transport protein particle (TRAPP) component: TRAPPC3, TRAPPC3L, TRAPPC5, TRAPPC6A, TRAPPC6B

Collection: InterPro Predicted Protein Domain Annotations
